Gene list: Parasagittal Meningioma
Species: Homo sapiens
Database: Harmonizome dataset DisGeNET Gene-Disease Associations
Link: https://www.disgenet.org/browser/0/1/0/C0751304
Set type: disease
Association: gene-disease associations curated from genetic association studies
Measurement: genetic association by data aggregation from genome-wide association and other genetic association studies

Genes (13):
- MLLT10 (MLLT10 histone lysine methyltransferase DOT1L cofactor)
- SMO (smoothened, frizzled class receptor)
- AKT1 (AKT serine/threonine kinase 1)
- BAP1 (BRCA1 associated deubiquitinase 1)
- VEGFA (vascular endothelial growth factor A)
- CST3 (cystatin C)
- HES1 (hes family bHLH transcription factor 1)
- PGR (progesterone receptor)
- PTEN (phosphatase and tensin homolog)
- CSTB (cystatin B)
- CTSL (cathepsin L)
- NF2 (NF2, moesin-ezrin-radixin like (MERLIN) tumor suppressor)
- ALAD (aminolevulinate dehydratase)
